Organism: Gallus gallus
Source: Gene Ontology annotations
Aspect: biological process
Evidence codes: IEA electronic annotation

Genes annotated directly: involved in, IEA (4):
- DUS1L (dihydrouridine synthase 1 like)
- DUS2 (dihydrouridine synthase 2)
- DUS3L (dihydrouridine synthase 3 like)
- DUS4L (dihydrouridine synthase 4 like)

GO term: tRNA dihydrouridine synthesis
The process whereby a uridine in a transfer RNA is converted to dihydrouridine.
Identifier: GO:0002943
Parent terms: is a tRNA modification
